nemaline myopathy 10
Danio rerio, Alliance of Genome Resources disease annotations

A nemaline myopathy characterized by early-onset generalized muscle weakness and hypotonia with respiratory insufficiency and feeding difficulties that has material basis in homozygous or compound heterozygous mutation in the LMOD3 gene on chromosome 3p14.

Identifier: DOID:0110931
Synonyms: congenital myopathy 10; LMOD3-RELATED CONDITION; NEM10
Parent terms: is a autosomal recessive disease; is a nemaline myopathy
Evidence codes: IEA electronic annotation

Associated genes (1):
- lmod3 (leiomodin 3 (fetal)): implicated via orthology, IEA based on LMOD3 (Hsa), Lmod3 (Mmu)
